Organism: Drosophila melanogaster
Source: Alliance of Genome Resources curated wild-type expression

Genes expressed here (2):
- Ir76b (Ionotropic receptor 76b): (adult stage, in situ reporter) PMID:38278077
- Gr33a (Gustatory receptor 33a): (adult stage, in situ reporter) PMID:30730884

Further genes annotated to more specific terms (2):
- Gr22f (Gustatory receptor 22f)
- Gr59c (Gustatory receptor 59c)

Structure: bitter-sensing neuron of labellar taste bristle
Gustatory receptor neuron of the labellum that responds to bitter stimuli and innervates a bitter-sensitive (short or intermediate) taste bristle. All of these cells express Gr66a, usually in combination with Gr32a, Gr33a and Gr89a (Weiss et al., 2011). Some of them also respond to high, aversive concentrations of salts (Liman et al., 2014; Freeman and Dahanukar, 2015; Jaeger et al., 2018). A subset also express TRPA1 and respond to hydrogen peroxide (Guntur et al., 2017).
Identifier: FBbt:00048152
Synonyms: bitter-sensing neuron of the labellum; Gr66a neuron of the labellum; labellar taste bristle type B gustatory receptor neuron; type B GRN of labellum
Parent terms: is a bitter-sensing neuron; is a labellar taste bristle chemosensory neuron
Child terms with annotated genes: broad bitter-sensing neuron of the labellum S-b (1); broad bitter-sensing neuron of the labellum S-a (1); narrow bitter-sensing neuron of the labellum I-a (1)
